Organism: Canis lupus familiaris
Source: Gene Ontology annotations
Aspect: biological process
Evidence codes: IEA electronic annotation

Genes annotated directly: involved in, IEA (6):
- IRGQ (immunity related GTPase Q)
- SMURF1 (SMAD specific E3 ubiquitin protein ligase 1)
- RETREG3 (reticulophagy regulator family member 3)
- BNIP3 (BCL2 interacting protein 3)
- STBD1 (starch binding domain 1)
- RETREG2 (reticulophagy regulator family member 2)

GO term: substrate localization to autophagosome
The localization process by which an autophagic substrate is delivered to a forming autophagosome.
Identifier: GO:0061753
Synonyms: substrate sequestration to autophagosome; substrate sequestration to phagophore
Parent terms: is a establishment of localization in cell; part of autophagosome assembly
